Curated Gene Ontology annotations of one organism
Evidence codes: ISS sequence or structural similarity

G protein-coupled receptor signaling pathway (biological process, GO:0007186)
- FSHR (Follicle-stimulating hormone receptor): involved in, ISS

cellular response to follicle-stimulating hormone stimulus (biological process, GO:0071372)
- FSHR: involved in, ISS

follicle-stimulating hormone signaling pathway (biological process, GO:0042699)
- FSHR: involved in, ISS

negative regulation of insulin secretion (biological process, GO:0046676)
- IGF-I (Insulin-like domain-containing protein): involved in, ISS

positive regulation of ERK1 and ERK2 cascade (biological process, GO:0070374)
- FSHR: involved in, ISS

positive regulation of peptide hormone secretion (biological process, GO:0090277)
- IGF-I: involved in, ISS

positive regulation of phosphatidylinositol 3-kinase/protein kinase B signal transduction (biological process, GO:0051897)
- FSHR: involved in, ISS

positive regulation of protein catabolic process (biological process, GO:0045732)
- IGF-I: involved in, ISS

response to insulin-like growth factor stimulus (biological process, GO:1990418)
- IGF-I: involved in, ISS

response to lipopolysaccharide (biological process, GO:0032496)
- P68495 (Metallothionein): involved in, ISS

membrane (cellular component, GO:0016020)
- FSHR: located in, ISS

mitochondrial inner membrane (cellular component, GO:0005743)
- MT-CO2 (Cytochrome c oxidase subunit 2): located in, ISS

plasma membrane (cellular component, GO:0005886)
- FSHR: located in, ISS

respiratory chain complex IV (cellular component, GO:0045277)
- MT-CO2: part of, ISS

signaling receptor complex (cellular component, GO:0043235)
- FSHR: part of, ISS

cytochrome-c oxidase activity (molecular function, GO:0004129)
- MT-CO2: enables, ISS

follicle-stimulating hormone receptor activity (molecular function, GO:0004963)
- FSHR: enables, ISS

nuclear receptor activity (molecular function, GO:0004879)
- THRB (Thyroid hormone receptor beta): enables, ISS
- THRA (Thyroid hormone receptor alpha): enables, ISS

thyroid hormone binding (molecular function, GO:0070324)
- THRB: enables, ISS
- THRA: enables, ISS

zinc ion binding (molecular function, GO:0008270)
- P68495: enables, ISS

Organism: Cairina moschata
